Organism: Homo sapiens
Source: Biocyc, Enrichment Map gene sets

Genes (1):
MPI

Pathway: D-mannose degradation
Identifier: MANNCAT-PWY-1
